gga-miR-1663-3p
Gallus gallus, miRDB v6.0

Method: targets predicted by MirTarget, scored from 50 to 100; a score above 80 is most likely real

Predicted targets, score 80 to 90 (30):
AP3M1, BAK1, BCL7A, CA5A, CADPS, CBX7, CCNA1, CRYAB, DLL4, FAM102A, FKBP6, GAB2, GPATCH2, GRHL1, LOC101748538, MUC23, NEURL1, OGDHL, PDE7A, POLR2C, PRKAR2B, PSMD6, RCAN3, RIC3, SKP2,
STAC, TPST2, UBL3, UNKL, USP7

Predicted targets, score 90 to 100 (20):
ABCG8, BMPR2, FUT9, GLRB, ITSN2, JADE2, KLHL7, LACTBL1, MAN2C1, MAP3K9, MMD, PTH1R, RNPEPL1, SASS6, SEPHS1, SLC35E3, SNCAIP, TMEM200C, TMEM98, VIP

Transcript models since retired from RefSeq, score 80 or more (29):
XM_004934531, XM_015286508, XM_015278509, XM_015285037, XM_416715, XM_015299996, XM_015295750, XM_015275310, XM_015279442, XM_015287999, XM_015284667, XM_015284942, XM_015288648, XM_015279443, XM_015279837, XM_015295751, XM_015283835, XM_015299993, XM_015300003, XM_015280823, XM_015278444, XM_015277331, XM_015300022, XM_004938762, XM_015298876,
XM_015294992, XM_015278427, XM_015300017, XM_015294493
